# DNM3

Organism: Homo sapiens
Source: miEAA, NPInter mature

microRNAs (53):
hsa-miR-106a-3p, hsa-miR-1278, hsa-miR-130a-3p, hsa-miR-135a-5p, hsa-miR-135b-3p, hsa-miR-139-3p, hsa-miR-144-3p, hsa-miR-148a-3p, hsa-miR-148b-3p, hsa-miR-152-3p, hsa-miR-153-3p, hsa-miR-205-3p, hsa-miR-217-5p, hsa-miR-222-3p, hsa-miR-23a-3p, hsa-miR-23b-3p, hsa-miR-23c, hsa-miR-24-1-5p, hsa-miR-24-2-5p, hsa-miR-27a-3p, hsa-miR-27b-3p, hsa-miR-28-3p, hsa-miR-301a-3p, hsa-miR-301b-3p, hsa-miR-3119,
hsa-miR-3145-3p, hsa-miR-330-3p, hsa-miR-342-3p, hsa-miR-376c-3p, hsa-miR-379-3p, hsa-miR-410-3p, hsa-miR-4252, hsa-miR-4269, hsa-miR-433-3p, hsa-miR-448, hsa-miR-454-3p, hsa-miR-483-3p, hsa-miR-548a-3p, hsa-miR-548e-3p, hsa-miR-548f-3p, hsa-miR-548v, hsa-miR-561-3p, hsa-miR-570-3p, hsa-miR-580-3p, hsa-miR-582-3p, hsa-miR-587, hsa-miR-589-3p, hsa-miR-634, hsa-miR-635, hsa-miR-656-3p,
hsa-miR-664a-3p, hsa-miR-873-5p, hsa-miR-892a
